Organism: Homo sapiens
Source: Harmonizome dataset TISSUES Text-mining Tissue Protein Expression Evidence Scores
Set type: tissue
Association: protein-tissue associations from automated text-mining of biomedical literature
Measurement: association by text-mining

Genes (107):
- VMO1 (vitelline membrane outer layer 1 homolog)
- LACRT (lacritin)
- LCN1 (lipocalin 1)
- LTF (lactotransferrin)
- LYZ (lysozyme)
- PRR4 (proline rich 4)
- CST4 (cystatin S)
- MMP9 (matrix metallopeptidase 9)
- BCL7C (BAF chromatin remodeling complex subunit BCL7C)
- SFTA2 (surfactant associated 2)
- RNASE7 (ribonuclease A family member 7)
- MUC16 (mucin 16, cell surface associated)
- MUC4 (mucin 4, cell surface associated)
- LMBR1L (limb development membrane protein 1 like)
- PLG (plasminogen)
- CST1 (cystatin SN)
- SCGB2A1 (secretoglobin family 2A member 1)
- IGHA2 (immunoglobulin heavy constant alpha 2 (A2m marker))
- RNGTT (RNA guanylyltransferase and 5'-phosphatase)
- ALB (albumin)
- PKD2L2 (polycystin 2 like 2, transient receptor potential cation channel)
- MUC5B (mucin 5B, oligomeric mucus/gel-forming)
- CD79A (CD79a molecule)
- MMP2 (matrix metallopeptidase 2)
- MMP8 (matrix metallopeptidase 8)
- SFTPD (surfactant protein D)
- CA6 (carbonic anhydrase 6)
- MUC1 (mucin 1, cell surface associated)
- TACSTD2 (tumor associated calcium signal transducer 2)
- PLTP (phospholipid transfer protein)
- CST5 (cystatin D)
- EXOC5 (exocyst complex component 5)
- SCGB1D1 (secretoglobin family 1D member 1)
- VPS13D (vacuolar protein sorting 13 homolog D)
- IL1A (interleukin 1 alpha)
- MUC7 (mucin 7, secreted)
- CENPE (centromere protein E)
- TRIM37 (tripartite motif containing 37)
- S100A7 (S100 calcium binding protein A7)
- IL1B (interleukin 1 beta)
- DMBT1 (deleted in malignant brain tumors 1)
- TIMP1 (TIMP metallopeptidase inhibitor 1)
- TTR (transthyretin)
- AQP10 (aquaporin 10)
- DEFA3 (defensin alpha 3)
- TIMP2 (TIMP metallopeptidase inhibitor 2)
- JCHAIN (joining chain of multimeric IgA and IgM)
- CTSV (cathepsin V)
- RNASE3 (ribonuclease A family member 3)
- P2RY2 (purinergic receptor P2Y2)
- DR1 (down-regulator of transcription 1)
- YWHAG (tyrosine 3-monooxygenase/tryptophan 5-monooxygenase activation protein gamma)
- FN1 (fibronectin 1)
- BPIFA2 (BPI fold containing family A member 2)
- PKD2L1 (polycystin 2 like 1, transient receptor potential cation channel)
- MMP13 (matrix metallopeptidase 13)
- MIRLET7B (microRNA let-7b)
- S100A8 (S100 calcium binding protein A8)
- TNF (tumor necrosis factor)
- OAZ1 (ornithine decarboxylase antizyme 1)
- PIGR (polymeric immunoglobulin receptor)
- IL1R1 (interleukin 1 receptor type 1)
- AQP5 (aquaporin 5)
- SCGB2A2 (secretoglobin family 2A member 2)
- ADSL (adenylosuccinate lyase)
- PHLPP1 (PH domain and leucine rich repeat protein phosphatase 1)
- HMMR (hyaluronan mediated motility receptor)
- RAB5A (RAB5A, member RAS oncogene family)
- RXFP2 (relaxin family peptide receptor 2)
- TGFB1 (transforming growth factor beta 1)
- YWHAB (tyrosine 3-monooxygenase/tryptophan 5-monooxygenase activation protein beta)
- ACP3 (acid phosphatase 3)
- CCL5 (C-C motif chemokine ligand 5)
- PIP (prolactin induced protein)
- LAP3 (leucine aminopeptidase 3)
- TGFB2 (transforming growth factor beta 2)
- CTSS (cathepsin S)
- ADAM17 (ADAM metallopeptidase domain 17)
- MDH2 (malate dehydrogenase 2)
- AZGP1 (alpha-2-glycoprotein 1, zinc-binding)
- LGMN (legumain)
- CXCL8 (C-X-C motif chemokine ligand 8)
- MDH1 (malate dehydrogenase 1)
- C3 (complement C3)
- BSG (basigin (Ok blood group))
- MIP (major intrinsic protein of lens fiber)
- CCL17 (C-C motif chemokine ligand 17)
- IL6 (interleukin 6)
- OCLN (occludin)
- RER1 (retention in endoplasmic reticulum sorting receptor 1)
- KLK8 (kallikrein related peptidase 8)
- LSS (lanosterol synthase)
- LPO (lactoperoxidase)
- MMP3 (matrix metallopeptidase 3)
- GGT2P (gamma-glutamyltransferase 2, pseudogene)
- SSTR3 (somatostatin receptor 3)
- CTSL (cathepsin L)
- TIMP4 (TIMP metallopeptidase inhibitor 4)
- GGT1 (gamma-glutamyltransferase 1)
- NGF (nerve growth factor)
- HEXB (hexosaminidase subunit beta)
- CTSH (cathepsin H)
- KRT3 (keratin 3)
- FMN1 (formin 1)
- PLAU (plasminogen activator, urokinase)
- PTMS (parathymosin)
- ELANE (elastase, neutrophil expressed)

Gene set: tear
A drop of clear saline fluid secreted by the lacrimal gland and diffused between the eye and eyelids to moisten the parts and facilitate their motion. (BRENDA Tissue and Enzyme Source Ontology, BTO_0001499)
